Reactome Pathways 2024
Organism: Homo sapiens
Source: Enrichr
Each entry lists genes taking part in a curated pathway.

KCND1, KCND2, KCND3, KCNIP1, KCNIP2, KCNIP3, KCNIP4 (Phase 1 - Inactivation Of Fast Na+ Channels)
ASRGL1, IL4I1, KYAT1, PAH, PCBD1, QDPR (Phenylalanine Metabolism)
ENTPD1, ENTPD2, ENTPD3, ENTPD4, ENTPD5, ENTPD6, ENTPD7, ENTPD8 (Phosphate Bond Hydrolysis By NTPDase Proteins)
ADPRM, NUDT1, NUDT15, NUDT16, NUDT18, NUDT5, NUDT9 (Phosphate Bond Hydrolysis By NUDT Proteins)
CCNB1, CDC20, CDK1, FBXO5, FZR1, PLK1 (Phosphorylation Of Emi1)
PPIA, GAG, GAG-POL, REV, VIF, VPR, SGTA (Plus-strand DNA Synthesis)
NOTCH1, NOTCH2, NOTCH3, NOTCH4, POFUT1, POGLUT1 (Pre-NOTCH Processing In The Endoplasmic Reticulum)
RWDD3, SAE1, SUMO1, SUMO2, SUMO3, UBA2, UBE2I (SUMO Is Transferred From E1 To E2 (UBE2I, UBC9))
MCEE, MMAA, MMUT, PCCA, PCCB (Propionyl-CoA Catabolism)
AGO1, AGO2, AGO3, AGO4, TNRC6A, TNRC6B, TNRC6C (Post-transcriptional Silencing By Small RNAs)
EIF2B1, EIF2B2, EIF2B3, EIF2B4, EIF2B5, EIF2S1, EIF2S2, EIF2S3 (Recycling Of eIF2 GDP)
MSRA, MSRB1, MSRB2, MSRB3, PCMT1, TXN (Protein Repair)
BSG, EMB, SLC16A1, SLC16A3, SLC16A7, SLC16A8 (Proton-coupled Monocarboxylate Transport)
HRAS, KRAS, NF1, NRAS, SPRED1, SPRED2, SPRED3 (RAS Signaling Downstream Of NF1 Loss-Of-Function Variants)
ARHGAP39, CDC42, RAC1, ROBO1, SLIT2, SRGAP1, SRGAP2, SRGAP3 (Inactivation Of CDC42 And RAC1)
MYO19, RAP1GDS1, RHOT1, TRAK1, TRAK2 (RHOT1 GTPase Cycle)
MFN1, MFN2, MYO19, RAP1GDS1, RHOT2, TRAK1, TRAK2 (RHOT2 GTPase Cycle)
BOC, GLI1, GLI2, GLI3, HHIP, PTCH1, PTCH2 (GLI Proteins Bind Promoters Of Hh Responsive Genes To Promote Transcription)
MAPK1, MAPK3, PDPK1, RPS6KA1, RPS6KA2, RPS6KA3, RPS6KA6 (RSK Activation)
AXIN1, CBFB, ESR1, GPAM, KCTD6, RUNX1 (RUNX1 Regulates Estrogen Receptor Mediated Transcription)
CBFB, CLDN5, OCLN, RUNX1, TJP1 (RUNX1 Regulates Expression Of Components Of Tight Junctions)
BLK, CBFB, ELF1, ELF2, PAX5, RUNX1 (RUNX1 Regulates Transcription Of Genes Involved In BCR Signaling)
AXIN1, CBFB, ESR1, FOXP3, RSPO3, RUNX1 (RUNX1 Regulates Transcription Of Genes Involved In WNT Signaling)
CBFB, CTSK, CTSL, CTSV, RUNX1, SERPINB13, SOCS3, SOCS4 (RUNX1 Regulates Transcription Of Genes Involved In Differentiation Of Keratinocytes)
CBFB, CREBBP, CSF2 GENE, LGALS3, PRKCB, RUNX1, RUNX2 (RUNX1 Regulates Transcription Of Genes Involved In Differentiation Of Myeloid Cells)
CBFB, ELF1, IL3, LIFR, RUNX1 (RUNX1 Regulates Transcription Of Genes Involved In Interleukin Signaling)
CBFB, GLI2, HDAC4, IHH, RUNX2 (RUNX2 Regulates Chondrocyte Maturation)
AKT1, AKT2, AKT3, CBFB, ITGA5, ITGBL1, MMP13, RUNX2 (RUNX2 Regulates Genes Involved In Cell Migration)
CBFB, ITGA4, ITGAL, RORC, RUNX3, SPP1 (RUNX3 Regulates Immune Response And Cell Migration)
BCL2L11, FOXO3, RUNX3, SMAD3, SMAD4 (RUNX3 Regulates BCL2L11 (BIM) Transcription)
CDKN1A, RUNX3, SMAD3, SMAD4, TGFB1, TP53, ZFHX3 (RUNX3 Regulates CDKN1A Transcription)
CCND1, CTNNB1, LEF1, MYC, RUNX3, TCF7, TCF7L1, TCF7L2 (RUNX3 Regulates WNT Signaling)
CCN2, RUNX3, TEAD1, TEAD2, TEAD3, TEAD4, WWTR1, YAP1 (RUNX3 Regulates YAP1-mediated Transcription)
DAB1, FYN, RELN, SH3KBP1, VLDLR (Reelin Signalling Pathway)
CDH19, CTNNA1, CTNNB1, CTNND1, JUP, SOX10, ZC3H12A (Regulation Of CDH19 Expression And Function)
CREBBP, EP300, MAFK, MYC, NFE2L2, NFKB1, NOTCH1, RELA (Regulation Of NFE2L2 Gene Expression)
KCNIP3, NPAS4, NR3C1, REST, SRF (Regulation Of NPAS4 Gene Transcription)
FGF10, HNF1B, NKX6-1, NR5A2, ONECUT1, ONECUT3, PDX1, PTF1A (Regulation Of Gene Expression In Early Pancreatic Precursor Cells)
INSM1, NEUROD1, NEUROG3, NKX2-2, PAX4 (Regulation Of Gene Expression In Endocrine-Committed (NEUROG3+) Progenitor Cells)
INSL3, INSL5, RLN2, RLN3, RXFP1, RXFP2, RXFP3, RXFP4 (Relaxin Receptors)
